# decreased circulating taurine level

Organism: Mus musculus
Source: Mouse Genome Informatics, Mammalian Phenotype annotations of single-gene genotypes

reduction in the amount per unit of blood of taurine, an amino sulfonic acid that is the 2-amino derivative of ethanesulfonic acid; taurine is a naturally occurring amino acid derived from methionine and cysteine

Genes whose perturbation gives this phenotype (4):
- Dao (D-amino acid oxidase): Dao<G181R>/Dao<G181R> PMID:8100053
- Slc6a6 (solute carrier family 6 (neurotransmitter transporter, taurine), member 6): Slc6a6<tm1Dhau>/Slc6a6<tm1Dhau> PMID:11772953
- Cth (cystathionine gamma lyase): Cth<tm1Iish>/Cth<tm1Iish> PMID:20566639
- Cbs (cystathionine beta-synthase): Cbs<tm1Unc>/Cbs<tm1Unc> PMID:20566639

Identifier: MP:0030639
Synonyms: reduced circulating taurine level
Parent terms: is a decreased circulating amino acid level; is a decreased taurine level; is a abnormal circulating taurine level
